Organism: Schizosaccharomyces pombe
Source: PomBase single-locus phenotype annotations

Genes whose perturbation gives this phenotype (7):
- dhm2 (protein dhm2): dhm2delta (deletion, cell growth assay) PMID:31278118
- dhm1 (ankyrin repeat-containing protein): dhm1delta (deletion, cell growth assay) PMID:31278118
- rpl2102 (60S ribosomal protein eL21): rpl2102delta (deletion, cell growth assay) PMID:31278118
- rad24 (14-3-3 protein Rad24): rad24delta (deletion, microscopy) PMID:37788281
- clr4 (histone lysine H3-K9 methyltransferase (Suv39) Clr4): clr4delta (deletion, cell growth assay) PMID:31278118
- pds5 (sister chromatid cohesion factor Pds5): pds5delta (deletion, cell growth assay) PMID:31278118
- sir2 (histone deacetylase, Sirtuin family, NAD-dependent Sir2): sir2delta (deletion, Other) PMID:12867036

Phenotype: meiotic cell cycle entry in haploid cell
A cellular process phenotype in which a haploid cell undergoes meiotic cell cycle.
Identifier: FYPO:0006670
Parent terms: is a abnormal meiotic cell cycle entry
